# MSH3-related polyposis

Organism: Homo sapiens
Source: Orphanet rare diseases and associated genes

Associated genes (1):
- MSH3 (mutS homolog 3): disease-causing germline mutation(s) (loss of function), PMID:27476653

Identifier: ORPHA:480536
Parent terms: is a Intestinal polyposis syndrome
